Gene-disease associations from all sources, text mining included, DisGeNET
Organism: Homo sapiens

Sundowning: ACHE, APOE
Sunken cheeks: LRP1, TUBB4A, NGLY1
Superficial Infection: IL17A
Superficial Thrombophlebitis: PROS1, SERPINC1, PROC, MTHFR, PC
Superficial Thrombophlebitis, CTCAE: SERPINC1, PROC, PROS1
Superficial basal cell carcinoma: BCL2, DSG2, MAL, PTCH1, TLR7
Superficial femoral artery occlusion: CARTPT
Superficial fibromatosis: CTNNB1
Superficial perivascular dermatitis: HLP
Superficial punctate keratopathy: FOXL2, SYMPK, SPHK1, PBK
Superior Mesenteric Artery Syndrome: SMN1, SMN2
Superior Vena Cava Syndrome: PTHLH, AFP, SMUG1
Superior Vena Cava Thrombosis: PTHLH
Superior mesenteric vein thrombosis: PC, PROS1
Superior pectus carinatum: BRAF, NF1, MAP2K1, PTPN11, LZTR1
Superior rectus atrophy: TUBB3, KIF21A
Superior semicircular canal dehiscence: HMX3
Superior semicircular canal dehiscence syndrome: NTN1, CDH23, HMX3
Superiorly displaced ears: ZBTB20
Supernumerary cusp: SOSTDC1
Supernumerary der(22)t(8;22) syndrome: TBX1, DGCR, RANBP1, ZNF74
Supernumerary lumbar vertebra: HOXD11
Supernumerary maxillary incisor: IRF6, MSX1, NHS, NECTIN1, TP63
Supernumerary mesiodens tooth: HNRNPK, PUF60, CAMTA1, PAX6, FAM20B
Supernumerary metacarpal bone: GLI3, LMBR1
Supernumerary structure: AR, FOXA1, FOXA2, CCR9, F11R
Supernumerary vertebra: DHODH, PAX3
Supernumerary vertebral ossification centers: LBR, LFNG
Supine hypertension: DBP, SHBG, SELENBP1, CCHCR1
Suppurative cholangitis: FOXO3
Suppurative tonsillitis: CRP
Supraauricular pit: TFAP2A
Supraglottic Squamous Cell Carcinoma: BCL2, CDH1, CTNNB1, ERBB2, PTEN
Supranuclear Palsy, Progressive, 1, Atypical: MAPT
Supranuclear ophthalmoplegia: GBA, ATXN3, ATXN1, ATXN2, ATXN7
Supranuclear paralysis: MAPT
Suprascapular nerve compression: UCP1
Suprasellar arachnoid cyst: TMEM231
Supratentorial Glioblastoma: EGFR, MGMT, NR4A1, STAT3
Supraumbilical raphe: ELMO2
